Organism: Homo sapiens
Source: Harmonizome dataset HMDB Metabolites of Enzymes
Set type: metabolite
Association: protein-metabolite associations by manual literature curation
Measurement: association by literature curation

Genes (34):
LIPF, PLB1, P4HB, PNLIP, PNPLA4, PNPLA3, LPL, APOA1, MOGAT3, LIPA, LIPE, PNLIPRP1, DGAT1, APOC3, CEL, CPT1A, CPT1B, CPT2, MOGAT1, MTTP, PNLIPRP2, SLC27A1, LIPC, MOGAT2, APOA4,
DGAT2, CETP, APOB, CES1, CD36, LIPG, APOA5, APOE, MGLL

Gene set: TG(20:3n6/22:5(4Z,7Z,10Z,13Z,16Z)/22:6(4Z,7Z,10Z,13Z,16Z,19Z))
Link: http://www.hmdb.ca/metabolites/HMDB53927
